Gene list: protein kinase a at the centrosome
Species: Homo sapiens
Database: Harmonizome dataset Biocarta Pathways
Link: http://cgap.nci.nih.gov/Pathways/BioCarta/h_akapCentrosomePathway
Set type: pathway
Association: protein-pathway associations from curated pathways
Measurement: association by literature curation

Genes (12):
- AKAP9 (A-kinase anchoring protein 9)
- CDK1 (cyclin dependent kinase 1)
- PKN1 (protein kinase N1)
- PPP1CA (protein phosphatase 1 catalytic subunit alpha)
- PPP2R5D (protein phosphatase 2 regulatory subunit B'delta)
- PRKACB (protein kinase cAMP-activated catalytic subunit beta)
- PRKACG (protein kinase cAMP-activated catalytic subunit gamma)
- PRKAG1 (protein kinase AMP-activated non-catalytic subunit gamma 1)
- PRKAR2A (protein kinase cAMP-dependent type II regulatory subunit alpha)
- PRKAR2B (protein kinase cAMP-dependent type II regulatory subunit beta)
- PRKCE (protein kinase C epsilon)
- RHOA (ras homolog family member A)
